Organism: Homo sapiens
Source: DSigDB
Evidence: text mining of abstracts

Genes named with it (20):
- ALB (albumin): PMID 21871410, 21989733, 20170348, 20520555, 22404061, 22025492
- CD34 (CD34 molecule): PMID 21062114, 24855539, 24117879, 19912586, 20492608, 21764705
- CST3 (cystatin C): PMID 19890625, 24916275, 22153015, 23228215, 24549094
- F3 (coagulation factor III, tissue factor): PMID 20421069, 20693919, 22483627, 20693180, 24033960, 24333074
- F9 (coagulation factor IX): PMID 21255250, 19833622, 19913880, 20421069, 22483627, 20693180
- HBB (hemoglobin subunit beta): PMID 21381891, 22729229, 21167845, 22413828, 21336111, 20589174
- HSD17B1 (hydroxysteroid 17-beta dehydrogenase 1): PMID 20213552, 23161075, 23161076, 23161076, 23815814, 20122930
- IL10 (interleukin 10): PMID 20510247, 22784287, 22784287, 24549094, 23719650
- IL6 (interleukin 6): PMID 20510247, 24719128, 24901387, 19961343, 19961343, 21775917
- INS (insulin): PMID 21870941, 23455443, 23921249, 21045235, 23440622, 20123237
- LRSAM1 (leucine rich repeat and sterile alpha motif containing 1): PMID 23731998, 20802322, 23144442, 21358396, 20333396, 23604905
- MPO (myeloperoxidase): PMID 24458309, 21497777, 21362383, 23849347, 23188239, 19897171
- OPTN (optineurin): PMID 21775917, 24300206, 20661198, 24458309, 24458309, 23599623
- PLAT (plasminogen activator, tissue type): PMID 20693919, 23406662, 21691196, 21157300, 22248750, 22248750
- RRBP1 (ribosome binding protein 1): PMID 21672316, 23407978, 23863282, 22240618, 21308360, 23550716
- TM9SF1 (transmembrane 9 superfamily member 1): PMID 23161075, 23161076, 23815814, 20818489, 23084749, 23326490
- TNF (tumor necrosis factor): PMID 19910630, 19910630, 24300206, 22037283, 22911662, 20661198
- TRAPPC9 (trafficking protein particle complex subunit 9): PMID 22381767, 22142701, 24899772, 22687287, 21254010
- VEGFA (vascular endothelial growth factor A): PMID 24293326, 23385097, 23150059, 19961343, 21497777
- VWF (von Willebrand factor): PMID 23627384, 22513516, 20508790, 21152674, 24333074, 20661354

Compound: Plasmasteril
